ESR2
Homo sapiens, Harmonizome dataset MotifMap Predicted Transcription Factor Targets

estrogen receptor 2 (ER beta). This gene encodes a member of the family of estrogen receptors and superfamily of nuclear receptor transcription factors. The gene product contains an N-terminal DNA binding domain and C-terminal ligand binding domain and is localized to the nucleus, cytoplasm, and mitochondria. Upon binding to 17beta-estradiol or related ligands, the encoded protein forms homo- or hetero-dimers that interact with specific DNA sequences to activate transcription. Some isoforms dominantly inhibit the activity of other estrogen receptor family members. Several alternatively spliced transcript variants of this gene have been described, but the full-length nature of some of these variants has not been fully characterized. [provided by RefSeq, Jul 2008] (NCBI Entrez Gene Database, 2100)

Set type: transcription factor
Association: target gene-transcription factor associations predicted using known transcription factor binding site motifs
Measurement: association by computational motif search

Genes (36):
- LGALS2 (galectin 2)
- CLEC11A (C-type lectin domain containing 11A)
- ETNK2 (ethanolamine kinase 2)
- TMED9 (transmembrane p24 trafficking protein 9)
- FKBP4 (FKBP prolyl isomerase 4)
- MRPS18A (mitochondrial ribosomal protein S18A)
- ZNF385A (zinc finger protein 385A)
- PHACTR1 (phosphatase and actin regulator 1)
- CAV1 (caveolin 1)
- SLC2A8 (solute carrier family 2 member 8)
- GAPDH (glyceraldehyde-3-phosphate dehydrogenase)
- MAP2K7 (mitogen-activated protein kinase kinase 7)
- GPR3 (G protein-coupled receptor 3)
- RAI1 (retinoic acid induced 1)
- MROH7 (maestro heat like repeat family member 7)
- ITGA5 (integrin subunit alpha 5)
- CRYZ (crystallin zeta)
- MICOS10 (mitochondrial contact site and cristae organizing system subunit 10)
- CCRL2 (C-C motif chemokine receptor like 2)
- MYRF (myelin regulatory factor)
- CHD9 (chromodomain helicase DNA binding protein 9)
- CISH (cytokine inducible SH2 containing protein)
- PIANP (PILR alpha associated neural protein)
- BICC1 (BicC family RNA binding protein 1)
- RUNX1T1 (RUNX1 partner transcriptional co-repressor 1)
- LPL (lipoprotein lipase)
- PPARA (peroxisome proliferator activated receptor alpha)
- RALGPS2 (Ral GEF with PH domain and SH3 binding motif 2)
- GREB1 (growth regulating estrogen receptor binding 1)
- PPM1N (protein phosphatase, Mg2+/Mn2+ dependent 1N (putative))
- MICOS10-NBL1 (MICOS10-NBL1 readthrough)
- LOC642366
- DENND3 (DENN domain containing 3)
- TMEM213 (transmembrane protein 213)
- UBE2R2 (ubiquitin conjugating enzyme E2 R2)
- KAT6B (lysine acetyltransferase 6B)
